# diadenosine hexaphosphate catabolic process

Organism: Aspergillus nidulans FGSC A4
Source: Gene Ontology annotations
Aspect: biological process
Evidence codes: IBA biological aspect of ancestor; IEA electronic annotation

The chemical reactions and pathways resulting in the breakdown of diadenosine hexaphosphate.

Genes annotated directly (1):
- ANIA_06251 (polyphosphatase DDP1): involved in, IBA; IEA

Identifier: GO:1901909
Synonyms: diadenosine hexaphosphate catabolism; diadenosyl hexaphosphate breakdown; diadenosyl hexaphosphate catabolic process; diadenosyl hexaphosphate catabolism; diadenosyl hexaphosphate degradation
Parent terms: is a diadenosine polyphosphate catabolic process
